Compound: VEGFR Tyrosine Kinase Inhibitor II
Species: Homo sapiens
Database: Probes & Drugs

Targets (5):
- EGFR (epidermal growth factor receptor): biochemical pActivity 5.14
- FLT1 (fms related receptor tyrosine kinase 1): biochemical pActivity 6.75
- KDR (kinase insert domain receptor): inhibitor; biochemical pActivity 7.82
- KIT (KIT proto-oncogene, receptor tyrosine kinase): biochemical pActivity 6.62
- SRC (SRC proto-oncogene, non-receptor tyrosine kinase): biochemical pActivity 5.16
